Organism: Xenopus laevis
Source: Alliance of Genome Resources disease annotations
Evidence codes: IEA electronic annotation

Associated genes (2):
- apc2.L (adenomatosis polyposis coli 2 L homeolog): implicated via orthology, IEA based on APC2 (Hsa)
- apc2.S (adenomatosis polyposis coli 2 S homeolog): implicated via orthology, IEA based on APC2 (Hsa)

Disease: autosomal recessive intellectual developmental disorder 74
An autosomal recessive intellectual developmental disorder that is characterized by intellectual impairment, macrocephaly, and dysmorphic features and that has material basis in homozygous mutation in the APC2 gene on chromosome 19p13.3 Epilepsy with eyelid myoclonus has also been reported.
Identifier: DOID:0081218
Synonyms: MRT74; SOTOS3; Sotos syndrome 3
Parent terms: is a autosomal recessive intellectual developmental disorder
